GO term: regulation of non-canonical Wnt signaling pathway
Species: Danio rerio
Database: Gene Ontology annotations
Description: Any process that modulates the frequency, rate or extent of non-canonical Wnt signaling pathway.
Identifier: GO:2000050
Synonyms: regulation of beta-catenin-independent Wnt receptor signaling pathway; regulation of non-canonical Wnt receptor signaling pathway; regulation of non-canonical Wnt receptor signalling pathway; regulation of non-canonical Wnt-activated signaling pathway
Parent terms: is a regulation of Wnt signaling pathway
Regulates: regulates non-canonical Wnt signaling pathway
Child terms with annotated genes: regulation of Wnt signaling pathway, calcium modulating pathway (3); negative regulation of non-canonical Wnt signaling pathway (3); positive regulation of non-canonical Wnt signaling pathway (7); regulation of Wnt signaling pathway, planar cell polarity pathway (4)
Aspect: biological process
Evidence codes: IMP mutant phenotype; ISS sequence or structural similarity

Genes annotated directly (2):
- gpc3 (glypican 3): involved in, ISS
- prdm5 (PR domain containing 5): acts upstream of or within, IMP PMID:19169355

Further genes annotated to more specific terms (12):
- dvl3a (dishevelled segment polarity protein 3a)
- wnt5b (wingless-type MMTV integration site family, member 5b)
- rspo3 (R-spondin 3)
- vangl2 (VANGL planar cell polarity protein 2)
- lbx2 (ladybird homeobox 2)
- tpbg1b (trophoblast glycoprotein 1b)
- dact1 (dishevelled binding antagonist of beta catenin 1)
- rnf213a (ring finger protein 213a)
- adgra3 (adhesion G protein-coupled receptor A3)
- nphp4 (nephronophthisis 4)
- rgs3a (regulator of G protein signaling 3a)
- znrf3 (zinc and ring finger 3)
